Organism: Canis lupus familiaris
Source: Gene Ontology annotations
Aspect: molecular function
Evidence codes: IBA biological aspect of ancestor; IEA electronic annotation

Genes annotated directly (2):
- SLC22A1 (solute carrier family 22 member 1): enables, IEA
- SLC6A14 (solute carrier family 6 member 14): enables, IBA; IEA

GO term: (R)-carnitine transmembrane transporter activity
Enables the transfer of (R)-carnitine from one side of a membrane to the other.
Identifier: GO:1901235
Parent terms: is a carnitine transmembrane transporter activity
